# hsa-miR-874-3p

Organism: Homo sapiens
Source: DIANA-TarBase v9

Targets supported by Chimeric fragments (5):
- CBX6 (chromobox 6)
- TBC1D20 (TBC1 domain family member 20)
- NUCKS1 (nuclear casein kinase and cyclin dependent kinase substrate 1)
- ZNF569 (zinc finger protein 569)
- TMEM167B (transmembrane protein 167B)

Targets supported by HITS-CLIP (57):
- AFG2B (AAA ATPase AFG2B)
- APEH (acylaminoacyl-peptide hydrolase)
- API5 (apoptosis inhibitor 5)
- ARIH2 (ariadne RBR E3 ubiquitin protein ligase 2)
- ASB3 (ankyrin repeat and SOCS box containing 3)
- ATP1A1 (ATPase Na+/K+ transporting subunit alpha 1)
- ATP2B2 (ATPase plasma membrane Ca2+ transporting 2)
- BAG1 (BAG cochaperone 1)
- CPEB4 (cytoplasmic polyadenylation element binding protein 4)
- CTNND1 (catenin delta 1)
- CUEDC2 (CUE domain containing 2)
- DCBLD2 (discoidin, CUB and LCCL domain containing 2)
- DSTYK (dual serine/threonine and tyrosine protein kinase)
- DYNLL1 (dynein light chain LC8-type 1)
- ENSG00000271741
- ENSG00000290315
- FNDC3A (fibronectin type III domain containing 3A)
- GATA2 (GATA binding protein 2)
- GJA5 (gap junction protein alpha 5)
- GSK3B (glycogen synthase kinase 3 beta)
- HIPK3 (homeodomain interacting protein kinase 3)
- HOXC6 (homeobox C6)
- KDM4A (lysine demethylase 4A)
- MYO10 (myosin X)
- NCKAP1 (NCK associated protein 1)
- NCOA1 (nuclear receptor coactivator 1)
- NCOA3 (nuclear receptor coactivator 3)
- NOL6 (nucleolar protein 6)
- PBX1 (PBX homeobox 1)
- PDS5A (PDS5 cohesin associated factor A)
- POU3F2 (POU class 3 homeobox 2)
- QRICH1 (glutamine rich 1)
- RAI2 (retinoic acid induced 2)
- RANBP2 (RAN binding protein 2)
- ROBO1 (roundabout guidance receptor 1)
- SLC29A1 (solute carrier family 29 member 1 (Augustine blood group))
- SOX2 (SRY-box transcription factor 2)
- SPATA6 (spermatogenesis associated 6)
- SSRP1 (structure specific recognition protein 1)
- STRN (striatin)
- THUMPD3 (THUMP domain 3 tRNA guanosine methyltransferase)
- TIAM2 (TIAM Rac1 associated GEF 2)
- TMEM107 (transmembrane protein 107)
- TMX2-CTNND1 (TMX2-CTNND1 readthrough (NMD candidate))
- TRA2B (transformer 2 beta homolog)
- TRIM2 (tripartite motif containing 2)
- TRIM33 (tripartite motif containing 33)
- TULP4 (TUB like protein 4)
- UBE2H (ubiquitin conjugating enzyme E2 H)
- UBR5 (ubiquitin protein ligase E3 component n-recognin 5)
- USP46 (ubiquitin specific peptidase 46)
- VWF (von Willebrand factor)
- WAPL (WAPL cohesin release factor)
- WIPI2 (WD repeat domain, phosphoinositide interacting 2)
- ZFP36L2 (ZFP36 like 2 zinc finger CCCH-type)
- ZMYM4 (zinc finger MYM-type containing 4)
- ZMYM6 (zinc finger MYM-type containing 6)

Targets supported by HITS-CLIP, PAR-CLIP (4):
ADNP, HMOX2, NFIX, ZNF644

Targets supported by Luciferase Reporter Assay (1):
STAT3

Targets supported by PAR-CLIP (304):
ABRAXAS2, ADGRG1, ADGRL1, ADIPOR1, AGO2, AGRN, AKAP12, AKAP9, ANK2, ANXA11, AP2B1, APH1A, ARFIP2, ARHGEF12, ARID3B, ARNT, ASH1L, ASS1, ASXL2, ATG16L1, ATP8B2, ATXN1, ATXN1L, B3GAT3, BAG4,
BAZ2A, BCL2L11, BCL7B, BPNT2, BTBD1, CACNG4, CALR, CAP1, CASP8, CCND2, CCNT2, CD276, CFL1, CHML, CHPF2, CLCN6, CMPK1, CNBP, CNIH4, CNOT3, COL6A1, COPE, COPS5, CPSF7, CREBRF,
CSNK1A1, CSNK1E, CTNNA1, CTNNBL1, CXCL1, DAG1, DAZAP1, DDX3X, DDX54, DECR1, DENND1B, DENND6A, DHCR7, DHX15, DLG5, DLST, DOCK4, DPAGT1, DPF2, DSC3, DYNLL2, DYRK1A, DYRK2, E2F7, ECE1,
EEA1, EED, EEF1A1, EHD1, EP400, EPC1, ERAP1, EWSR1, FAM120A, FAM168B, FAM53C, FBXW11, FBXW2, FEM1C, FHIP2A, FLNA, FOXP1, G6PD, GAB1, GATA6, GCNT2, GLS, GPATCH2, GPI, GRINA,
GSS, GTF2A1, GTF3C4, GUK1, H1-4, H2BC18, H2BC3, H2BC7, H4C2, H4C3, H4C5, H4C8, HDLBP, HELZ2, HIPK2, HIST1H3C, HMGA1, HMGXB4, HOXB3, HSP90AB1, HUWE1, IFRD2, IGF2R, IGSF3, INTS1,
IPO7, ITGB4, ITIH5, JADE1, JADE2, KCNK7, KIAA0232, KIF1C, KIRREL1, KMT5B, KPNA1, KPNA6, KPNB1, LAD1, LCOR, LGALSL, LIMA1, LMO4, LMTK2, LOC112694756, LRRC58, LUC7L2, MAP3K10, MAPK1IP1L, MARCHF9,
MAT2A, MBNL1, MCM4, MED1, MED13, MEF2D, METTL13, MGA, MMP15, MRPL10, MRPL39, MRPL42, MRPL52, MTCH2, MTCL2, MTFR1L, MTPN, MUC5B, MXI1, MYH9, NAA30, NCBP3, NCOR2, NDEL1, NDUFAB1,
NDUFB9, NECAB3, NES, NET1, NFE2L1, NFIB, NFKBIA, NOC2L, NONO, NR2C2, NR4A1, NRN1, NSD3, NUCLEOLIN, NUP62, P4HB, PABPC1, PABPC3, PFN1, PHF12, PHF6, PHKA2, PIAS1, PIK3AP1, PIK3R3,
PLAU, PLCB3, PLOD3, PLS3, PNN, POLD1, POMP, POU2F1, PPP2R1A, PRDX4, PRKCE, PRMT1, PRPF38B, PRRC2A, PSMB3, PSMC3, PTCD1, RAB11FIP2, RAB40C, RACGAP1, RAD23B, RAD51D, RBBP4, RBPJ, RC3H2,
REEP4, REPIN1, RGS16, RNF34, RNF4, RNF44, RORA, RPN2, RPRD1B, RPS16, RPS19BP1, RPS6KB2, RPS8, RRBP1, RUVBL2, S100A16, S100A6, SACS, SAMD4B, SAP18, SEC24C, SERINC1, SETD2, SF3A2, SF3B2,
SH3BGRL2, SHC1, SIPA1L1, SLC41A1, SLC6A8, SLC9D1, SMARCA4, SMG1, SNRK, SON, SP3, SPTY2D1, SS18, SSBP4, ST14, STK35, SUN1, TAF3, TAOK1, TFRC, TGM2, TIMP2, TIPARP, TKT, TMCC1,
TMEM39A, TP53INP1, TPRKB, TRAP1, TUBA1B, TUBA1C, TUBB, UBE2D3, UQCRB, USP22, USP3, USP31, VANGL1, VCL, VGLL4, VPS26B, WASL, WDR37, WDR45B, YARS1, YTHDF3, ZBTB43, ZDHHC20, ZDHHC9, ZFP36L1,
ZMYM2, ZNF254, ZNF281, ZNF710
